Gene set: TG(20:4(8Z,11Z,14Z,17Z)/22:1(13Z)/22:6(4Z,7Z,10Z,13Z,16Z,19Z))
Species: Homo sapiens
Database: Harmonizome dataset HMDB Metabolites of Enzymes
Link: http://www.hmdb.ca/metabolites/HMDB55604
Set type: metabolite
Association: protein-metabolite associations by manual literature curation
Measurement: association by literature curation

Genes (34):
- CEL (carboxyl ester lipase)
- LIPF (lipase F, gastric type)
- PNLIPRP1 (pancreatic lipase related protein 1)
- PNPLA4 (patatin like domain 4, phospholipase and triacylglycerol lipase)
- LIPG (lipase G, endothelial type)
- CD36 (CD36 molecule (CD36 blood group))
- APOC3 (apolipoprotein C3)
- LIPC (lipase C, hepatic type)
- PNLIP (pancreatic lipase)
- MTTP (microsomal triglyceride transfer protein)
- CPT1B (carnitine palmitoyltransferase 1B)
- APOE (apolipoprotein E)
- DGAT1 (diacylglycerol O-acyltransferase 1)
- CPT2 (carnitine palmitoyltransferase 2)
- LPL (lipoprotein lipase)
- MOGAT1 (monoacylglycerol O-acyltransferase 1)
- APOB (apolipoprotein B)
- MGLL (monoglyceride lipase)
- LIPA (lipase A, lysosomal acid type)
- APOA5 (apolipoprotein A5)
- PNPLA3 (patatin like domain 3, 1-acylglycerol-3-phosphate O-acyltransferase)
- PNLIPRP2 (pancreatic lipase related protein 2 (gene/pseudogene))
- CES1 (carboxylesterase 1)
- MOGAT3 (monoacylglycerol O-acyltransferase 3)
- MOGAT2 (monoacylglycerol O-acyltransferase 2)
- APOA4 (apolipoprotein A4)
- PLB1 (phospholipase B1)
- P4HB (prolyl 4-hydroxylase subunit beta)
- LIPE (lipase E, hormone sensitive type)
- CETP (cholesteryl ester transfer protein)
- SLC27A1 (solute carrier family 27 member 1)
- CPT1A (carnitine palmitoyltransferase 1A)
- APOA1 (apolipoprotein A1)
- DGAT2 (diacylglycerol O-acyltransferase 2)
